Organism: Gallus gallus
Source: Gene Ontology annotations
Aspect: molecular function
Evidence codes: IBA biological aspect of ancestor; IEA electronic annotation; ISS sequence or structural similarity

Genes annotated directly (1):
- HVCN1 (hydrogen voltage gated channel 1): enables, IEA; IBA; ISS

GO term: voltage-gated proton channel activity
Enables the transmembrane transfer of a proton by a voltage-gated channel. A voltage-gated channel is a channel whose open state is dependent on the voltage across the membrane in which it is embedded.
Identifier: GO:0030171
Synonyms: voltage gated proton channel activity; voltage-dependent proton channel activity
Parent terms: is a proton channel activity; is a voltage-gated monoatomic cation channel activity
